Organism: Homo sapiens
Source: DisGeNET, all sources
Class: Finding

Score 0.1 to 0.3 (11):
RERE, GABRD, MECP2, SKI, KCNAB2, DEAF1, KCNK4, PRDM16, TRAPPC9, FOXP2, EBF3

Disease: Horizontal eyebrow
UMLS: C3277019
